# AMP salvage (GO:0044209)

Organism: Homo sapiens
Source: miEAA, GO Annotations indirect mature

microRNAs (5):
hsa-let-7b-5p, hsa-miR-10a-5p, hsa-miR-15b-5p, hsa-miR-324-3p, hsa-miR-484
